Organism: Homo sapiens
Source: KEA3, GTEx.coexp library
Content: genes co-expressed with the kinase across GTEx samples

Co-expressed genes (300):
ZC3H12B, MPHOSPH8, ITGA9-AS1, SETMAR, MYH11, STXBP4, CFAP97, MRGPRF, ACTA2, PTGIS, NPR2, ESD, GUCY1B1, PPP1R12A, ATP10A, PCDHB7, ATRX, ZBTB4, ARMCX1, MIR100HG, RUSC2, TCEAL4, PALLD, PRKG1, CBX7,
LPP, KLHL42, CALD1, CRTAP, TNS1, ZBTB8A, RBMS3, C5orf24, SPARCL1, RRAS, ATL3, MXI1, DORIP1, SEC22C, SMAD9, ZHX3, IGSF9B, CRTC3, DIXDC1, GPR20, TGFB1I1, CSPG4, CLIC4, ZNF704, GPR21,
LINC01278, SAP30L, KCNMB1, PTPRG, PLEKHA3, WTIP, PIK3CA, ESYT2, STK38L, FAM66C, PNMA1, CSRP1, NKD1, DACT3, FBXL2, DMWD, VAMP4, ATP8B2, NLGN1, TSPYL3, MMP16, MIB1, ILK, ANTXR1, ATF2,
BMPR1A, BOLA3-DT, PCNP, NFYB, PCSK7, SETBP1, TASP1, RIMKLB, RASSF3, TAF9B, NTRK3, TCF7L1, KIF7, RERG, EFHD1, ITPR1, HSPG2, DCUN1D4, LZTS2, ARHGEF17, MXRA7, ADARB1, GNAQ, ZMYND11, PCDHB6,
INPP5A, TBXA2R, HDGFL3, FAT4, CZIB, LCA5, SPOP, CHIC1, LDOC1, EPC2, CCND2-AS1, COL14A1, RSF1, FAM13B, TTC28, TNFSF12, C3orf70, MARVELD1, ZNF471, ZFHX3, SMIM10, SGIP1, MTMR2, ADD1, ENAH,
TRAF3IP2-AS1, SPIN1, ZCCHC18, ACTN1, IRAG1, JAM3, CNTN4, ADH5, ZNF454, KCNMA1, MARK1, TCEAL1, FER, AIDA, PRUNE2, ZFTA, PARVA, DSTN, KIDINS220, PITPNB, ZFP28, MYOCD, CYP2U1, KCNT2, FGF13-AS1,
TMSB15B, TSC22D1, OSTM1, PDE5A, PCDHB4, PCDHB18P, TXNDC16, SBDSP1, ZC4H2, SGCE, KANK2, SH3BGRL, CSRP2, FBXL3, RNF180, TERF1, TMEM200B, FHL5, PJA2, MKX, WASL, UGGT2, SELENOM, NEGR1, AFAP1,
TCEAL3, LRCH2, FRY, SLC45A1, ERC1, ADAMTS9-AS2, MINDY3, RSU1, PRICKLE2, PARD3B, CAMK2G, RRAGB, RASL12, HTR1B, EPS8, BBS7, MAGI2-AS3, MYL9, HDX, TWSG1, CNRIP1, LTBP1, UBE2E2, MAP9, AXL,
FLNA, PDZRN4, PCDHB10, PCDHB9, PCDHB12, KATNAL1, SSBP2, EIF5A2, HDAC9, KLHL26, RAB34, SGCB, RCAN2, TLN1, COL4A2, ZNF568, TAGLN, MECP2, TMEM47, CC2D2A, ROCK1, SSBP3, C1QTNF7, MPDZ, PKD2,
CTIF, ANGPTL1, TRPC1, LETR1, CPED1, SYDE1, TMTC1, PCDHB14, PCDH7, MIR497HG, ZNF512, SOBP, PCDHB17P, PTBP2, NXPH3, NTF3, MCAM, WWTR1, AMIGO2, EID1, SPART, SORBS1, REEP3, PDZRN3, ARB2A,
ITGA1, CDC42BPA, DPYSL3, SESTD1, RAB23, FERMT2, PPP1R14A, CCNI, MRGPRF-AS1, CDS2, STX2, DNAJB14, PRDM11, UBE2Q2, HECTD2, ZNF639, EOGT, KCTD10, OXCT1-AS1, RAB11FIP2, FAM20B, ZNF25, GPC4, ZNF34, MAP7D3,
RBPMS, HNRNPLL, PRELP, CAMSAP2, METTL24, TIMP2, ARHGEF25, ZBTB10, FGFR1, GNPDA2, DIP2C, C1orf54, PABPC5, PTK2, LMOD1, MBD5, ZEB1, RAP1A, ZDHHC15, CRYZL1, MSRB3, FBXL7, TACC1, LDLRAD2, CASP12

Kinase: AKT3 (AKT serine/threonine kinase 3)
